Organism: Homo sapiens
Source: Harmonizome dataset Pathway Commons Protein-Protein Interactions
Set type: interacting protein
Association: protein-protein associations from low-throughput or high-throughput protein-protein interaction data
Measurement: association by data aggregation

Genes (733):
WDR5, TWF2, RPRD1B, PSMD4, TAGLN2, HSPH1, USP9X, HYOU1, MARCKS, ACTB, ITGB1, MAG, DNAJA2, TFRC, CBX3, HMGB2, TMEM256, IQCB1, SKP1, CLPB, LDHA, TUBB6, HSPD1, SRSF5, FYCO1,
IFRD2, SF3B2, ARPC4, PPP2R3B, AP2A1, CS, CFTR, DNAJA4, HK1, MRPL16, DDX39B, NOPCHAP1, HADHB, RPL29, PSMB2, VAMP2, ZMYM2, NOP56, GPRASP2, MAGED2, EEF2, ATP5PO, SHLD2, SF3A1, CCT5,
ATF2, FLNC, CLIP4, CLN3, TRIM28, PIK3R2, FGF12, CNTNAP2, THG1L, GUK1, CTSB, MAPRE1, TTC27, ASPH, HNRNPA1, SPTLC1, ZNF460, DDOST, LTN1, UBR5, BAG2, BCLAF1, PPAN, TUBA4B, FBXO2,
TFG, MLF2, OXCT1, CNBP, MYH9, NUP85, ELOF1, PSMA2, KRT8, RNF126, KDM4D, PHB1, NUDT3, LDHB, RHOC, KRT7, EMC1, TUBA1A, UTP6, SON, TMA7, PTPN1, THRAP3, ZFR, HLA-A,
DDX20, NEK9, RAB3GAP1, DNM1, CRISPLD2, VAPA, CALR, ARF4, DNAJB2, ZNF239, MAGED1, TOR1AIP2, TPM4, NUP98, SERPINH1, LLGL1, RAB1A, SNX4, SLC2A1, EMD, GSTP1, WDR6, ATP6V1G2, RUNX1, CCT3,
UBA2, DNAJC8, BCAP31, ACTR2, PDIA3, EEF2K, VDAC2, SMC1A, CNOT8, CLINT1, YWHAG, RABEPK, RRBP1, DRAP1, XPOT, ALB, PPT2, GANAB, XAB2, MAIP1, TUBA1B, SAFB2, CASC3, ALDOA, FKBP5,
BSG, CCNG1, HSPA13, PPP5C, GLS, ITGA11, PGAM5, RBM14, PRKAR1B, PSMA4, HSP90AA1, MDN1, WARS1, TMEM252, HYCC2, IK, SPC24, MDH1, COLGALT1, ZWINT, GEMIN2, PML, UTP18, ITGB2, YWHAH,
TPM3, PIK3R3, SMC3, HNRNPA1L2, GCFC2, MAD2L2, DYNLL1, LOX, BUB1, TAF1, POLR2A, E2F1, CTNNB1, KDM1A, ATP2A2, PCBP1, NDUFA10, RANGAP1, TERF1, ITGB4, HSPA5, SQSTM1, SPATA24, PRKACA, SPC25,
CACYBP, STXBP1, PGK1, PIN4, C1QBP, DNTTIP2, NME2P1, DPP8, YLPM1, CFL1, DICER1, NIPSNAP1, BDH1, CYREN, FLNA, GRPEL1, ARPC1B, NDC80, ALDH3A2, MAP1LC3A, HIRIP3, BOLA2, EXOC1, TUBB4B, SLC5A3,
VCY, IMMT, ANXA1, C8orf33, HRAS, HNRNPA3, PRKCI, GARIN6, ERO1A, DSN1, EBAG9, ARPC5L, UBE3A, HNRNPH2, PRKDC, DCD, NCBP3, DENND6B, PRPF6, DDX6, NPM1, SUPT16H, ECH1, PSMB7, PSMB6,
TPRKB, RPS28, CSE1L, TUBB4A, ZNF8, LDHAL6A, TRIM29, KLF3, PAFAH1B1, YBX3, ERLIN2, CYC1, MAPKAPK3, EXOC4, NSL1, ZNF326, ATG4A, NISCH, TP53RK, SH3BGRL2, ZMYM4, NSUN2, AHCY, TUBA1C, GAPDH,
GCC1, ARPC3, UBE2V1, SHMT2, TRMT10A, PRKN, ENO3, ADNP, DDAH1, BASP1, TUBB8, PGAM1, UBD, ARPC1A, WDR36, RAB2A, FSCN1, CAB39, PSMB5, FAR1, INTS3, ZNF124, CTNNAL1, GRB10, MDH2,
PTBP3, PPP3R1, CCNB3, PCLO, DYNC1I1, BAZ1B, EHMT1, HSPA8, HSP90AB1, RRP12, POLR2B, PRPH, OTUD6B, DKC1, IQGAP3, UQCRC1, GBF1, ACADVL, SHLD1, BPNT1, CLN5, PDIA6, STK4, PSMB1, MCCC2,
APMAP, TMEM165, SMN2, MAPKAPK5, TRIM44, ITGA2, PRKCSH, PCP4, SFN, TCP1, FOXK1, TOR1A, GLIPR2, MYCBP2, PPIF, AURKA, KANSL2, PDLIM5, RBM34, PDIA5, ANXA2, FUNDC1, GDI1, WRNIP1, LMNA,
BUB1B, PPP2R1A, ZNF566, CCT2, EEF1A1, NR4A1, DSP, RIF1, PDCD11, MRPL58, POGZ, CEP192, FOS, HSPE1, DBN1, PFDN2, TPI1, UMPS, DUX3, HNRNPAB, NEDD4, HSP90B1, CCT4, RAB11A, PLK2,
UTP4, S100A9, CSTB, MYPN, FAM27E3, HNRNPA2B1, SYNE2, RTN4, HSF1, PPP6R1, DNAJC10, MAP2, MSL3, KIFBP, AARS1, ANXA5, WDR33, DNAJA1, HRNR, PAXBP1, SH3GLB2, RPL23A, APCS, NAP1L1, ATP2A3,
TFIP11, CPLX1, TMEM160, HNRNPH1, TAB2, AIFM1, TPM1, GSTM1, STK3, RPN1, MAP1A, CAD, PPP4R4, AGPS, TUBB, SGPL1, MSH6, NUP188, CEP290, RBM22, P4HA1, MCRIP2, RAB14, KPNB1, VRK1,
NOS2, AHNAK, H3C2, ZNF644, RBAK, IGHG1, DEXI, G3BP2, SNW1, PCNA, MAP1B, AKAP8L, CEP250, CAVIN3, RPL22, EFEMP1, PHB2, KRT18, EGFR, DNAJC3, SEH1L, HNRNPD, ZPBP, PRDX5, PTPN11,
RAB2B, PDAP1, DDX55, ATG4B, CLGN, SLC25A13, NOL7, EBNA1BP2, OAT, PPIB, RAF1, TUBB3, TTF2, TMEM43, VIM, IKZF1, CCDC28A, NUF2, CALCOCO2, TIMM9, MTR, NHERF2, OSGEP, CSNK2A1, RPA2,
CALB1, GCN1, CALM1, FLG2, CEBPZ, XPO1, CKMT1A, SDF4, EHHADH, S100A2, HNRNPDL, MYL6, EDEM3, ZNF250, SART3, SARS2, UBE2S, TBL1XR1, UBE3B, DNAJB11, DRC4, EVL, PKM, DDX27, CD44,
MSR1, GLUD2, DNAJB6, AARSD1, PSMA3, FBXO6, PMF1, SEC16A, AKAP8, RPL21, GNAI1, TTLL7, RAD51AP1, RCOR2, PRR15, YWHAQ, ANGPT2, VDAC3, NEFM, PCP4L1, KNL1, PHIP, ERC2, PTGES3, S100A10,
ZNF331, EIF1AY, TUBB2A, DUS3L, RAB3GAP2, ATAD2, IPO7, DPYSL2, MOGS, HEATR1, HACD3, SDF2L1, RAB35, CANX, OBI1, MYDGF, SH3GL1, AMMECR1L, ASXL1, HSPA9, HJURP, NOP16, UCHL1, CTNND1, SUGT1,
NOP2, TXNDC5, NUCB1, ATP5F1A, TRIM21, CLIC1, PSMA5, ITGA4, IGF2BP3, RAB3C, UTP14A, ARPC2, TUBA4A, SPACA9, ZFP1, TMX1, PGD, SMC4, PPP6R3, ACTN1, DLD, DTD1, MYO1C, GNB2, TBC1D22B,
GAA, HHIP, POGK, STAG1, ERP44, THBS1, ANAPC15, HNRNPF, WDR74, HADHA, ATP1A1, SLC25A12, POLB, CPT1A, MAP1S, DNAJA3, FH, NIPSNAP2, PSMD2, RPL32, SLC3A2, PNN, CHAF1B, RBM28, EIF5A,
PRDX1, HSD17B12, ATP5F1B, SUMF2, PEA15, PSMA7, PRDX3, SLC25A42, RAB7A, ANXA3, SDF2, FAF2, NUP153, FUBP1, P4HB, YWHAB, ERP29, UBQLN2, ATG2B, CCN1, TMED10, PPIA, S100A7, PIK3R1, SRP19,
RASSF5, SERTAD1, NACA, NUP133, HBA2, CSNK2A2, HSPB1, RCN2, PSMB3, ETV5, DNAJB1, CAP1, RCN1, YBX1, CDIPT, SFXN1, UBC, PES1, SH3GLB1, CTTN, YWHAE, RPL30, CHAMP1, PRMT5, MAGT1,
IPPK, CEP76, FUS, LPCAT2, YBX2, CBX1, GDI2, C1orf35, AHSG, HMGN3, IPO11, P4HA2, NSMAF, IPO8, SYN2, GTF2I, EHMT2, CYCS, NOC2L, HSPA1L, STIP1, VDAC1, RBM12B-AS1, SEC61A1, LDLR,
YWHAZ, NIF3L1, SRRM2, NUP93, UQCRC2, HARS1, QDPR, G3BP1, HUWE1, PEBP1, GPC4, ACTR3, RNH1, BIN1, GEMIN4, DSG1, CKB, MLF1, H1-10, ACIN1, HSPA6, EPB41L4A, PLIN3, SQOR, EEF1D,
SPRR4, ZNF552, HDAC11, PFN1, LSM12, ARF1, PSMA1, RPL39L, DDB1, TACSTD2, FAM133B, SAE1, SRSF9, ANKAR, UBE2K, PLK3, PDIA4, ENO1, SLAIN2, SPANXN4, ZNF324, RB1, CKM, PPARG, HSPA7,
SVOPL, S100A11, DES, IRS4, SLC25A3, IARS2, TPD52L2, PSMA6

Gene list: CALU
calumenin. The product of this gene is a calcium-binding protein localized in the endoplasmic reticulum (ER) and it is involved in such ER functions as protein folding and sorting. This protein belongs to a family of multiple EF-hand proteins (CERC) that include reticulocalbin, ERC-55, and Cab45 and the product of this gene. Alternatively spliced transcript variants encoding different isoforms have been identified. [provided by RefSeq, Oct 2008] (NCBI Entrez Gene Database, 813)
Link: http://www.ncbi.nlm.nih.gov/gene/813
